nuclear localization sequence binding (GO:0008139)
Caenorhabditis elegans, WormEnrichr library GO Molecular Function AutoRIF Predicted zscore

Set type: genes predicted for the term from their co-expression with genes already linked to it

Genes (200):
adr-1, afd-1, ain-2, alg-2, alr-1, ani-1, arrd-4, asd-1, atf-6, attf-2, bath-9, baz-2, bet-2, C05D9.7, C06B8.7, C35E7.5, C52B9.8, cam-1, cbp-1, cdc-14, cdc-25.2, cdh-4, cdl-1, ced-11, ceh-20,
ceh-58, cfz-2, chd-3, chd-7, chdp-1, cht-1, citk-1, cls-3, cnt-2, coh-1, crb-1, csk-1, daf-1, daf-19, ddr-2, din-1, dip-2, dlg-1, dpy-21, dpy-22, dpy-27, dpy-28, ebax-1, EEED8.15, efn-4,
egl-27, elks-1, emb-5, epc-1, epg-7, eya-1, F08G2.7, F12F6.1, F16B12.6, F31A3.5, F33E2.5, F46H5.4, F53B3.5, F54D5.5, F59C12.3, fbxc-40, fbxc-51, fmil-1, gei-4, gei-8, gex-2, git-1, gogo-1, grk-1, hcp-6,
hel-1, hil-3, his-72, hlh-2, hmg-1.2, hmg-11, hmp-1, hmr-1, hpk-1, hrpa-1, hrpr-1, htz-1, igcm-3, inx-3, jac-1, jmjd-2, K09F5.6, K10C3.4, kal-1, ldb-1, let-418, let-526, lgl-1, lin-15B, lin-59,
lin-66, lron-11, lsy-12, lsy-2, mab-20, madd-2, magi-1, mbk-1, mbk-2, mcd-1, mcm-7, mec-8, mep-1, mig-10, mig-38, miz-1, mtm-3, myrf-2, ncam-1, ncx-3, nhr-20, nlr-1, nono-1, nrde-3, nsy-1,
nurf-1, ogt-1, panl-3, pbrm-1, pha-4, pis-1, pkn-1, plx-2, pqe-1, pqn-15, pqn-39, pqn-41, pqn-65, pqn-80, pqn-87, ptp-3, pxd-1, R04E5.8, R09F10.3, rbr-2, sam-10, sax-3, scd-1, sdc-1, sdc-3,
sdn-1, sea-2, set-16, skr-21, sli-1, sma-9, snx-27, sop-2, sor-1, spat-3, spc-1, src-1, ssl-1, sto-1, sup-26, sup-37, sur-2, swan-1, swsn-1, swsn-4, swsn-7, syd-2, T09B4.5, T24B8.3, T26C12.3,
taf-3, tam-1, ten-1, tlk-1, toca-1, tol-1, top-2, tres-1, tsp-21, unc-40, unc-70, unc-73, unc-84, vab-1, vab-15, W03G11.4, W05H9.2, wnk-1, xpo-1, Y39G10AR.11, zag-1, zfp-1, ZK1053.4, zoo-1, ztf-6
